Organism: Xenopus laevis
Source: Gene Ontology annotations
Aspect: molecular function
Evidence codes: IEA electronic annotation

Genes annotated directly (2):
- myd88.S (myeloid differentiation primary response 88 S homeolog): enables, IEA
- myd88.L (myeloid differentiation primary response 88 L homeolog): enables, IEA

GO term: TIR domain binding
Binding to a Toll-Interleukin receptor (TIR) domain of a protein. The TIR domain is an intracellular 200 residue domain that is found in the Toll protein, the interleukin-1 receptor (IL-1R), and MyD88; it contains three highly-conserved regions, and mediates protein-protein interactions between the Toll-like receptors (TLRs) and signal-transduction components.
Identifier: GO:0070976
Synonyms: Toll-Interleukin receptor domain binding
Parent terms: is a protein domain specific binding
